Gene set: TESTIS NODE1662
Species: Homo sapiens
Database: SignatureDB (Staudt laboratory)

Genes (64):
- ACTL7A
- ACTL7B
- AKAP3
- AKAP4
- ANKRD7
- CATSPERZ
- CABYR
- CCIN
- CITED1
- CREM
- CRISP2
- DDX4
- DKKL1
- DNALI1
- DPEP3
- GAGE12F
- GAGE12I
- GAGE4
- GAGE5
- GAGE6
- GAGE7
- GAPDHS
- GPR135
- GSG1
- GSTM3
- MROH7
- INSL3
- KDM4D
- LOC81691
- DNAAF1
- MLF1
- MS4A5
- NME5
- OAZ3
- ODF1
- ODF2
- PGK2
- PHF7
- PPP1R2C
- PRM1
- PRM2
- PRND
- RIBC2
- ROPN1B
- SAMD4A
- SMCP
- SOX5
- SPAG6
- SPANXB1
- SPANXC
- SPATA6
- EPPIN
- TCP11
- TEX14
- TKTL1
- TNP1
- TPTE
- TSPY4
- TSSK2
- TTC12
- UBQLN3
- YBX2
- ZMYND10
- ZPBP
